GO term: cysteine-type carboxypeptidase activity
Species: Bos taurus
Database: Gene Ontology annotations
Description: Catalysis of the hydrolysis of a single C-terminal amino acid residue from a polypeptide chain by a mechanism in which the sulfhydryl group of a cysteine residue at the active center acts as a nucleophile.
Identifier: GO:0016807
Parent terms: is a carboxypeptidase activity; is a cysteine-type exopeptidase activity
Aspect: molecular function
Evidence codes: IBA biological aspect of ancestor; IEA electronic annotation; ISS sequence or structural similarity

Genes annotated directly (3):
- CTSZ (cathepsin Z): enables, IEA; ISS
- MINDY1 (MINDY lysine 48 deubiquitinase 1): enables, IBA; IEA
- MINDY2 (MINDY lysine 48 deubiquitinase 2): enables, IEA; IBA
